citrate secondary active transmembrane transporter activity
Caenorhabditis elegans, Gene Ontology annotations

Enables the transfer of citrate from one side of a membrane to the other, up its concentration gradient. The transporter binds the solute and undergoes a series of conformational changes. Transport works equally well in either direction and is driven by a chemiosmotic source of energy. Secondary active transporters include symporters and antiporters.

Identifier: GO:0071913
Synonyms: citrate carrier activity
Parent terms: is a tricarboxylate secondary active transmembrane transporter activity; is a citrate transmembrane transporter activity
Aspect: molecular function
Evidence codes: IBA biological aspect of ancestor

Genes annotated directly (2):
- K11H3.3 (Putative tricarboxylate transport protein, mitochondrial): enables, IBA
- Y37B11A.3 (Citrate transport protein): enables, IBA
